Set: BIOCARTA_EGFR_SMRTE_PATHWAY
Species: Mus musculus
Database: MSigDB 2026.2.Mm, BioCarta pathways
Description: Map Kinase Inactivation of SMRT Corepressor. Corepressors are coregulators that interact with transcriptional silencers in a variety of pathways such as cell proliferation, differentiation and apoptosis. Abnormal corepressor-silencer interactions have been implicated in a variety of human disease pathways including several types of leukemia. The regulation of the SMRT corepressor via the p38 and Mek-1 Kinase pathway is shown in this diagram. The EFG receptor represents one mechanism by which SMRT function is inhibited by the tyrosine kinase signaling pathway. The MEKK1 and p38 pathways are activated by EGF resulting in cross-regulation of SMRT. The induction of SMRT phosphorylation by each pathway is shown, causing SMRT to unbind from the transcription factor complexes represented by RXR, RAR, T3R and PLZF.

Members (11):
Egf Egfr Map2k1 Map3k1 Mapk14 Ncor2 Rara Rxra Thra Thrb Zbtb16
